Organism: Mus musculus
Source: MSigDB 2026.2.Mm, BioCarta pathways

Members (16):
- Adrb2 (adrenergic receptor, beta 2)
- Akt1 (Akt serine/threonine kinase 1)
- Anxa1 (annexin A1)
- Calm1 (calmodulin 1)
- Calm3 (calmodulin 3)
- Corin (corin, serine peptidase)
- Gnas (GNAS complex locus)
- Hsp90aa1 (heat shock protein 90, alpha (cytosolic), class A member 1)
- Nfkb1 (nuclear factor of kappa light polypeptide gene enhancer in B cells 1, p105)
- Nos3 (nitric oxide synthase 3, endothelial cell)
- Nppa (natriuretic peptide type A)
- Nr3c1 (nuclear receptor subfamily 3, group C, member 1)
- Pik3ca (phosphatidylinositol-4,5-bisphosphate 3-kinase catalytic subunit alpha)
- Pik3cg (phosphatidylinositol-4,5-bisphosphate 3-kinase catalytic subunit gamma)
- Pik3r1 (phosphoinositide-3-kinase regulatory subunit 1)
- Rela (Rela proto-oncogene, NFKB subunit)

Set: BIOCARTA_GCR_PATHWAY
Corticosteroids and cardioprotection. Myocardial infarction damages heart tissue both during the initial ischemia and the subsequent reperfusion of tissues with oxygen. Corticosteroids can protect cardiac tissue from damage following a heart attack, but the mechanisms by which corticosteroids are cardioprotective have not been clear and negative side effects such as reduced wound healing may result from their use. Corticosteroids exert a variety of actions through binding to the glucocorticoid receptor (GR), a member of the steroid hormone receptor gene family. GR acts as a ligand-dependent transcription factor, but some of the cardioprotective effects mediated by GR-bound corticosteroids are non-transcriptional in nature. Glucocorticoids are commonly used as anti-inflammatory drugs in a variety of conditions, and some of their effects in the heart result from inhibition of the inflammatory response of heart tissue to ischemia and reperfusion. NF-kB is a transcription factor involved in signaling by inflammatory factors such as TNF, and is repressed by glucocorticoids. Annexin-1 is a calcium-dependent phospholipid binding protein whose expression is induced by corticosteroids and inhibits the infiltration of neutrophils into tissue, blocking reperfusion-induced inflammatory heart damage. A non-transcriptional cardioprotective effect of glucocorticoids is activation of NO production by endothelial nitric oxide synthase (eNOS). Glucocorticoids activate eNOS through activation of PI3 kinase and AKT and increased NO produced by eNOS can diffuse into surrounding tissues to prevent clotting and cause vasodilation. The beta-2 adrenergic receptor can also activate PI3 kinase and may synergize with glucocorticoids in this pathway. The atrial natriuretic factor (ANF) is a peptide secreted by the atrial wall in response to increased atrial pressure such as occurs during cardiac failure and to be decreased by myocardial infarction. Glucocorticoids increase the secretion of ANF by acting at the transcriptional level to increase expression of the pro-ANF peptide, perhaps inducing increased water excretion in the kidneys to reduce blood volume and reduce atrial pressure. The exploration of glucorticoid responses may allow the identification of compounds that retain the cardioprotective activities but do not inhibit wound healing. Alternative mechanisms of eNOS activation may also provide a route to identify cardioprotective drugs.
